bounding membrane of organelle
Drosophila melanogaster, Gene Ontology annotations

The lipid bilayer that forms the outer-most layer of an organelle.

Identifier: GO:0098588
Parent terms: is a organelle membrane
Child terms with annotated genes: Golgi membrane (200); vacuolar membrane (143); endosome membrane (136); transport vesicle membrane (53); Golgi-associated vesicle membrane (21); coated vesicle membrane (41); endocytic vesicle membrane (15); secretory granule membrane (10); rough endoplasmic reticulum membrane (15); microbody membrane (44); organelle outer membrane (104); sarcoplasmic reticulum membrane (7); cis-Golgi network membrane (3); endoplasmic reticulum-Golgi intermediate compartment membrane (5); ciliary membrane (10); pigment granule membrane (5); omegasome membrane (1)
Aspect: cellular component
Further genes annotated only to more specific terms: 647
Evidence codes: IEA electronic annotation

Genes annotated directly: located in, IEA (12):
AP-2sigma ATP6AP2 CG34133 gammaCOP Lamtor3 Membrin Rab26 Rap2l Tom40 tomboy40 Vps16A Vti1a
